KCNMB2 (Homo sapiens): relations recorded in MSigDB transcription factor motif sets

KCNMB2 has its expression controlled by ESRRA; MECOM; NR1H4; NR6A1; POU3F2; SF1.